Phenotype: fertilized egg
Species: Danio rerio
Database: ZFIN single-gene phenotypes, by affected structure or process
Description: Diploid cell produced by the fusion of sperm cell nucleus and egg cell.
Identifier: ZFA:0005772
Synonyms: zygote 
Parent terms: is a cell
Aspect: zebrafish anatomy

Genes whose perturbation gives this phenotype (14):
- cyp1b1 (cytochrome P450 family 1 subfamily B member 1): (decreased volume) cyp1b1<ucl3/ucl3> (AB) ZDB-PUB-210703-31; (decreased volume) cyp1b1<ucl3/+> (AB) ZDB-PUB-210703-31
- dchs1b (dachsous cadherin-related 1b): (microtubule irregular spatial pattern) dchs1b<fh275/fh275> ZDB-PUB-150711-1; (microtubule disoriented) dchs1b<fh275/fh275> ZDB-PUB-150711-1
- grip2a (glutamate receptor interacting protein 2a): (cortical microtubule cytoskeleton spatial pattern) grip2a<p06ucal> ZDB-PUB-160217-1; (cortical microtubule cytoskeleton has extra parts of type fertilized egg aster) grip2a<p06ucal> ZDB-PUB-160217-1; (cortical microtubule cytoskeleton spatial pattern) grip2a<t2800> ZDB-PUB-160217-1; 3 more
- igf2bp3 (insulin like growth factor 2 mRNA binding protein 3): (cortical granule exocytosis disrupted) igf2bp3<hza57/hza57> (AB) ZDB-PUB-200305-5
- prss59.1 (serine protease 59, tandem duplicate 1): (chorion decreased diameter) prss59.1<szu3/szu3> ZDB-PUB-240129-8; (chorion decreased diameter) prss59.1<szu3/+> ZDB-PUB-240129-8; (viability) prss59.1<szu3/+> ZDB-PUB-240129-8; 3 more
- rag2 (recombination activating gene 2): (absent) rag2<zju302/zju302> (AB) ZDB-PUB-210418-3
- scarb1 (scavenger receptor class B, member 1): (viability) scarb1<ibl4/ibl4> (AB/TL) ZDB-PUB-230318-42; (viability) scarb1<ibl5/ibl5> (AB/TL) ZDB-PUB-230318-42
- stat5a (signal transducer and activator of transcription 5a): (decreased size) stat5a<mdu022/mdu022> ZDB-PUB-230331-45
- vtg1 (vitellogenin 1): (hatching decreased rate of occurrence) vtg1<inr101/inr101> (TU) ZDB-PUB-190807-7
- vtg2 (vitellogenin 2): (decreased amount) vtg2<inr103/+> ZDB-PUB-231102-9
- vtg3 (vitellogenin 3, phosvitinless): (hatching decreased rate of occurrence) vtg3<inr102/inr102> (TU) ZDB-PUB-190807-7
- wwtr1 (WW domain containing transcription regulator 1): (chrorion micropyle absent) wwtr1<swu46/+> (AB/TU) ZDB-PUB-190105-6; (pronucleus decreased amount) wwtr1<swu46/+> (AB/TU) ZDB-PUB-190105-6
- ybx1 (Y box binding protein 1): (cortical granule increased amount) ybx1<tsu3d5i/+> (TU) ZDB-PUB-180824-2
- zfyve26 (zinc finger, FYVE domain containing 26): (egg chorion elevation) zfyve26<p96re> ZDB-PUB-140627-5
